Gene list: polr2a
Species: Homo sapiens
Database: Harmonizome dataset GeneRIF Biological Term Annotations
Description: polymerase (RNA) II (DNA directed) polypeptide A, 220kDa. This gene encodes the largest subunit of RNA polymerase II, the polymerase responsible for synthesizing messenger RNA in eukaryotes. The product of this gene contains a carboxy terminal domain composed of heptapeptide repeats that are essential for polymerase activity. These repeats contain serine and threonine residues that are phosphorylated in actively transcribing RNA polymerase. In addition, this subunit, in combination with several other polymerase subunits, forms the DNA binding domain of the polymerase, a groove in which the DNA template is transcribed into RNA. [provided by RefSeq, Jul 2008] (NCBI Entrez Gene Database, 5430)
Set type: biological term
Association: gene-biological term associations from literature-supported statements describing functions of genes
Measurement: association by literature curation

Genes (3):
POLR2A DPP4 ADARB1
